# negative regulation of viral process

Organism: Homo sapiens
Source: Gene Ontology annotations
Aspect: biological process
Evidence codes: IDA direct assay

Any process that stops, prevents, or reduces the frequency, rate or extent of a multi-organism process in which a virus is a participant.

Genes annotated directly (4):
- APCS (amyloid P component, serum): involved in, IDA PMID:23544079
- APOBEC3F (apolipoprotein B mRNA editing enzyme catalytic subunit 3F): involved in, IDA PMID:17121840
- APOBEC3G (apolipoprotein B mRNA editing enzyme catalytic subunit 3G): involved in, IDA PMID:17121840
- MBL2 (mannose binding lectin 2): involved in, IDA PMID:23544079

Further genes annotated to more specific terms (61):
AICDA, APOBEC3A, APOBEC3B, APOBEC3C, APOBEC3D, APOBEC3H, ARK2N, BANF1, BST2, BTBD17, C9JQL5, CCL5, CH25H, CSNK2B, EIF2AK2, FAM111A, HEXIM1, HMGA2, IFI16, IFIH1, IFIT1, IFIT5, IFITM1, IFITM2, IFITM3,
IFNB1, IFNL3, IL32, ILF3, INPP5K, ISG15, ISG20, LARP7, MAVS, MX1, N4BP1, OAS1, OAS2, OAS3, OASL, PLSCR1, PPIA, PROX1, PTX3, RNASEL, RSAD2, SHFL, SLPI, SP100, SRPK1,
SRPK2, STAT1, TNF, TNIP1, TRIM15, TRIM6, UBP1, VAPB, ZC3HAV1, ZFP36, ZNFX1

Identifier: GO:0048525
Parent terms: is a negative regulation of biological process; is a regulation of viral process
Regulates: negatively regulates viral process
Child terms with annotated genes: negative regulation of viral transcription (6); negative regulation by host of viral glycoprotein metabolic process (2); negative regulation of viral genome replication (49); negative regulation by virus of viral protein levels in host cell (2); negative regulation of viral life cycle (6); negative regulation of fusion of virus membrane with host plasma membrane (1); negative regulation of viral translation (1)
